Organism: Escherichia coli K-12 MG1655
Source: iModulonDB, dataset precise815
Method: independent component analysis of an RNA expression compendium
Expression variance explained: 0.64%

Member genes:
- pdeI (b0833): putative c-di-GMP phosphodiesterase PdeI [Signal transduction mechanisms]
- dgcI (b0834): putative diguanylate cyclase DgcI [Signal transduction mechanisms]
- ymfD (b1137): e14 prophage; putative SAM-dependent methyltransferase [Coenzyme transport and metabolism]
- ymfE (b1138): e14 prophage; uncharacterized protein YmfE
- mntP (b1821): Mn(2(+)) exporter [Inorganic ion transport and metabolism]
- hprS (b1968): sensory histidine kinase HprS [Signal transduction mechanisms]
- elaD (b2269): protease ElaD [Post-translational modification, protein turnover,and chaperones]
- yfdF (b2345): protein YfdF
- yfdH (b2351): CPS-53 (KpLE1) prophage; bactoprenol glucosyl transferase [Cell wall/membrane/envelope biogenesis]
- yfdI (b2352): CPS-53 (KpLE1) prophage; serotype specific glucosyl transferase
- evgS (b2370): sensory histidine kinase EvgS [Signal transduction mechanisms]
- yfjW (b2642): CP4-57 prophage; uncharacterized protein YfjW
- yqeI (b2847): putative transcriptional regulator YqeI [Transcription]
- yqeJ (b2848): protein YqeJ
- htrL (b3618): protein HtrL [Function unknown]
- waaL (b3622): O-antigen ligase [Cell wall/membrane/envelope biogenesis]
- pyrE (b3642): orotate phosphoribosyltransferase [Nucleotide transport and metabolism]
- yjgL (b4253): protein YjgL
- yjhB (b4279): putative sialic acid transporter [Inorganic ion transport and metabolism]
- yjhC (b4280): KpLE2 phage-like element; putative oxidoreductase YjhC [Function unknown]
- mcrC (b4345): 5-methylcytosine-specific restriction enzyme subunit McrC [Defense mechanisms]
- mcrB (b4346): 5-methylcytosine-specific restriction enzyme subunit McrB [Replication, recombination and repair]
- hsdS (b4348): type I restriction enzyme EcoKI specificity protein [Defense mechanisms]

iModulon: Membrane Stress iModulon
Category: Membrane Homeostasis
